Organism: Mus musculus
Source: miEAA, miRPathDB GO Biological process mature

microRNAs (2):
mmu-miR-142a-5p mmu-miR-186-5p

microRNA set: microtubule polymerization
